Disease: CK syndrome
Species: Mus musculus
Database: Alliance of Genome Resources disease annotations
Description: A lipid metabolism disorder characterized by increased methylsterol levels in cells and cerebrospinal fluid, mild to severe cognitive impairment, seizures, microcephaly, cerebral cortical malformations, dysmorphic facial features, and thin body habitus that has material basis in hemizygous mutation in the NSDHL gene on chromosome Xq28.
Identifier: DOID:0111898
Synonyms: X-linked intellectual disability-microcephaly-cortical malformation-thin habitus syndrome; X-linked mental retardation with thin body habitus and cortical malformation
Parent terms: is a X-linked recessive disease; is a complex cortical dysplasia with other brain malformations; is a microcephaly; is a syndrome; is a lipid metabolism disorder; is a Thinness; is a X-Linked Intellectual Developmental Disorders
Evidence codes: IEA electronic annotation

Associated genes (1):
- Nsdhl (NAD(P) dependent steroid dehydrogenase-like): implicated via orthology, IEA based on NSDHL (Hsa)
